Organism: Rattus norvegicus
Source: Gene Ontology annotations
Aspect: biological process
Evidence codes: ISO sequence orthology; ISS sequence or structural similarity

Genes annotated directly (1):
- Mapre1 (microtubule-associated protein, RP/EB family, member 1): involved in, ISS; ISO

GO term: protein localization to astral microtubule
A process in which a protein is transported to, or maintained in, a location within an astral microtubule.
Identifier: GO:1902888
Synonyms: protein localisation in astral microtubule; protein localisation to astral microtubule; protein localization in astral microtubule
Parent terms: is a protein localization to spindle microtubule; is a protein localization to cytoplasmic microtubule
